Set: response to ethanol
Species: Homo sapiens
Database: Harmonizome dataset GO Biological Process Annotations 2025
Description: Any process that results in a change in state or activity of a cell or an organism (in terms of movement, secretion, enzyme production, gene expression, etc.) as a result of an ethanol stimulus. (Gene Ontology, GO_0045471)
Link: http://amigo.geneontology.org/amigo/term/GO:0045471
Set type: biological process
Association: gene-biological process associations from curated gene annotations
Measurement: association by literature curation

Genes (18):
OPRM1, GRIN3A, GRIN2B, GLRA2, CRHBP, SDF4, CHRNB2, DRD3, ADH7, GRIN2A, TH, GPRIN1, DRD4, SOD1, DRD2, ADCY7, GOT2, GLRA1
